Organism: Mus musculus
Source: miEAA, NPInter mature

microRNAs (9):
- mmu-miR-376c-3p
- mmu-miR-362-5p
- mmu-miR-377-3p
- mmu-miR-302c-3p
- mmu-miR-329-3p
- mmu-miR-382-5p
- mmu-miR-7220-3p
- mmu-miR-22-3p
- mmu-miR-6370

microRNA set: NONMMUG009356
